Set: Other chronic ischemic heart disease, unspecified
Species: Homo sapiens
Database: Enrichr library PheWeb 2019
Set type: genes mapped to variants associated with a trait
Resource: http://pheweb.sph.umich.edu/

Genes (34):
- BRSK2 (BR serine/threonine kinase 2)
- C10orf90 (chromosome 10 open reading frame 90)
- CDH23 (cadherin related 23)
- CRBN (cereblon)
- DCAF12L1 (DDB1 and CUL4 associated factor 12 like 1)
- DCAF12L2 (DDB1 and CUL4 associated factor 12 like 2)
- EPAS1 (endothelial PAS domain protein 1)
- EYA1 (EYA transcriptional coactivator and phosphatase 1)
- GAD2 (glutamate decarboxylase 2)
- GEMIN7 (gem nuclear organelle associated protein 7)
- HEPACAM2 (HEPACAM family member 2)
- HORMAD1 (HORMA domain containing 1)
- KCNE2 (potassium voltage-gated channel subfamily E regulatory subunit 2)
- LDB2 (LIM domain binding 2)
- MACROD2 (mono-ADP ribosylhydrolase 2)
- MARK4 (microtubule affinity regulating kinase 4)
- MEF2C (myocyte enhancer factor 2C)
- MGMT (O-6-methylguanine-DNA methyltransferase)
- MRPS6 (mitochondrial ribosomal protein S6)
- MYO3A (myosin IIIA)
- PPP1R37 (protein phosphatase 1 regulatory subunit 37)
- RPH3A (rabphilin 3A)
- RPS6KA2 (ribosomal protein S6 kinase A2)
- SAMD9L (sterile alpha motif domain containing 9 like)
- SAXO1 (stabilizer of axonemal microtubules 1)
- SRL (sarcalumenin)
- ST8SIA2 (ST8 alpha-N-acetyl-neuraminide alpha-2,8-sialyltransferase 2)
- SYNPR (synaptoporin)
- TGDS (TDP-glucose 4,6-dehydratase)
- TMEM182 (transmembrane protein 182)
- TMPRSS11E (transmembrane serine protease 11E)
- TRPS1 (transcriptional repressor GATA binding 1)
- VPS50 (VPS50 subunit of EARP/GARPII complex)
- ZNF23 (zinc finger protein 23)
